# DNA topoisomerase type I (single strand cut, ATP-independent) activity

Organism: Arabidopsis thaliana
Source: Gene Ontology annotations
Aspect: molecular function
Evidence codes: IBA biological aspect of ancestor; IEA electronic annotation; IGI genetic interaction; ISS sequence or structural similarity

Catalysis of a DNA topological transformation by transiently cleaving one DNA strand at a time to allow passage of another strand; changes the linking number by +1 per catalytic cycle.

Genes annotated directly (6):
- AT4G31210 (DNA topoisomerase, type IA, core): enables, IEA; IBA
- AT2G32000 (DNA topoisomerase, type IA, core): enables, IEA; IBA
- TOP1BETA (DNA topoisomerase 1 beta): enables, IEA; IBA; ISS PMID:12215507
- AT4G26701 (DNA binding / DNA topoisomerase type I): enables, IEA
- TOP3A (topoisomerase 3alpha): enables, IEA; IBA
- TOP1ALPHA (DNA topoisomerase I alpha): enables, IGI with SGD:S000005366 PMID:16669064; IEA; IBA

Identifier: GO:0003917
Synonyms: type I DNA topoisomerase activity; type I topoisomerase activity
Parent terms: is a DNA topoisomerase activity
